Gene list: HP_ABNORMAL_STOOL_COMPOSITION
Species: Homo sapiens
Database: MSigDB 2026.2.Hs, Human Phenotype Ontology
Description: Abnormal stool composition. Abnormal level of metabolite or other abnormal analyte result in a stool test. []
Exact source: HP:0031685

Members (23):
ROS1 GATA1 BRCA1 PPOX DCDC2 SLC10A2 RNU6ATAC CYP7B1 HSD3B7 SLC9A3 EPCAM DEF6 MYO5B FLT3LG RFX6 ALAD NEUROG3 PTPN3 BRCA2 CPOX UROD UROS SLC26A3
